Gene set: runx1
Species: Homo sapiens
Database: Harmonizome dataset GeneRIF Biological Term Annotations
Description: runt-related transcription factor 1. Core binding factor (CBF) is a heterodimeric transcription factor that binds to the core element of many enhancers and promoters. The protein encoded by this gene represents the alpha subunit of CBF and is thought to be involved in the development of normal hematopoiesis. Chromosomal translocations involving this gene are well-documented and have been associated with several types of leukemia. Three transcript variants encoding different isoforms have been found for this gene. [provided by RefSeq, Jul 2008] (NCBI Entrez Gene Database, 861)
Set type: biological term
Association: gene-biological term associations from literature-supported statements describing functions of genes
Measurement: association by literature curation

Genes (88):
PLAU, PRMT1, PIK3CD, THADA, PRKCQ, SMARCA4, NEWENTRY, ERG, NAT1, PRDM16, ASXL1, FOXO3, TP53, MYH10, SRSF2, AKT1, BLK, CD4, FOXP3, MACROD1, FLI1, BCL2L11, MIR27A, SUV39H1, ESR1,
ETV6, HDAC3, TRD, TIMP1, KDM6A, TGFB1, NHERF1, MEF2A, MIR675, KMT2A, NR4A3, CCL3, ITGAV, TLX1, LGALS3, TLX3, FLT3, CDK1, SMAD6, TP63, PITHD1, CSF3R, CARM1, CD34, HIF1A,
IL2, NF1, RUNX1, ITGA2B, PF4, TET2, TOP2A, NPM1, SLC22A4, PRKCB, ALOX12, H19, NCAM1, HDAC1, ELK1, TAL1, SIN3A, SMARCB1, RAG1, EVI5, RUNX3, RUNX2, SERPINB13, STUB1, NFE2,
RUNX1T1, PRMT6, KRTAP5-1, H3-4, CDK6, SPI1, BLNK, LPXN, ETS2, GATA1, NDUFC2, CBFB, ETS1
